Gene set: PMC8613503-2961747.f2.docx-0-ABL1 ABL1
Species: Homo sapiens
Database: Enrichr library Rummagene kinases
Study: PMC8613503
Set type: gene sets mined from supplementary tables of open-access papers
Resource: https://rummagene.com/

Genes (52):
- ABO (ABO, alpha 1-3-N-acetylgalactosaminyltransferase and alpha 1-3-galactosyltransferase)
- ADAM17 (ADAM metallopeptidase domain 17)
- ADH1A (alcohol dehydrogenase 1A (class I), alpha polypeptide)
- ADH1B (alcohol dehydrogenase 1B (class I), beta polypeptide)
- ADH1C (alcohol dehydrogenase 1C (class I), gamma polypeptide)
- ADH5 (alcohol dehydrogenase 5 (class III), chi polypeptide)
- ADK (adenosine kinase)
- AKR1B1 (aldo-keto reductase family 1 member B)
- AKR1C1 (aldo-keto reductase family 1 member C1)
- AKR1C2 (aldo-keto reductase family 1 member C2)
- AKR1C3 (aldo-keto reductase family 1 member C3)
- AKR1C4 (aldo-keto reductase family 1 member C4)
- AMD1 (adenosylmethionine decarboxylase 1)
- CDK5R1 (cyclin dependent kinase 5 regulatory subunit 1)
- CDK6 (cyclin dependent kinase 6)
- CFD (complement factor D)
- EPHX2 (epoxide hydrolase 2)
- FKBP1B (FKBP prolyl isomerase 1B)
- FKBP3 (FKBP prolyl isomerase 3)
- GCK (glucokinase)
- GFER (growth factor, augmenter of liver regeneration)
- HMGCR (3-hydroxy-3-methylglutaryl-CoA reductase)
- HMOX1 (heme oxygenase 1)
- HNF4G (hepatocyte nuclear factor 4 gamma)
- HNMT (histamine N-methyltransferase)
- HSD11B1 (hydroxysteroid 11-beta dehydrogenase 1)
- HSD17B1 (hydroxysteroid 17-beta dehydrogenase 1)
- HSP90AB1 (heat shock protein 90 alpha family class B member 1)
- HSP90AB3P (heat shock protein 90 alpha family class B member 3, pseudogene)
- HSPA8 (heat shock protein family A (Hsp70) member 8)
- IGF1R (insulin like growth factor 1 receptor)
- IL2 (interleukin 2)
- INSR (insulin receptor)
- ITGAL (integrin subunit alpha L)
- ITK (IL2 inducible T cell kinase)
- IVD (isovaleryl-CoA dehydrogenase)
- JAK2 (Janus kinase 2)
- JAK3 (Janus kinase 3)
- KDR (kinase insert domain receptor)
- KIF11 (kinesin family member 11)
- KIT (KIT proto-oncogene, receptor tyrosine kinase)
- LCK (LCK proto-oncogene, Src family tyrosine kinase)
- MMP9 (matrix metallopeptidase 9)
- PARP1 (poly(ADP-ribose) polymerase 1)
- PCK1 (phosphoenolpyruvate carboxykinase 1)
- PLAT (plasminogen activator, tissue type)
- PLK1 (polo like kinase 1)
- SLC6A14 (solute carrier family 6 member 14)
- SLC6A3 (solute carrier family 6 member 3)
- SLC6A5 (solute carrier family 6 member 5)
- SLC6A7 (solute carrier family 6 member 7)
- TNNC1 (troponin C1, slow skeletal and cardiac type)
